# NONHSAG025332

Organism: Homo sapiens
Source: miEAA, NPInter mature

microRNAs (9):
hsa-miR-1306-3p, hsa-miR-134-5p, hsa-miR-193b-3p, hsa-miR-202-3p, hsa-miR-3118, hsa-miR-329-3p, hsa-miR-501-3p, hsa-miR-502-5p, hsa-miR-758-3p
